Relations of Homo sapiens NSUN5 in curated interaction databases, through Pathway Commons

NSUN5 interacts with ATP2A1 (BioGRID) [PMID 33961781]; BAP1 (BioGRID) [PMID 32509391]; BRD7 (BioGRID) [PMID 30940648]; CALM1 (BioGRID) [PMID 33961781]; CALM2 (BioGRID) [PMID 33961781]; CALM3 (BioGRID) [PMID 33961781]; CASP8 (IntAct) [PMID 34591642]; CCNF (BioGRID) [PMID 33729478, 36114006]; CDC16 (IntAct/BioGRID) [PMID 26496610]; CDC5L (IntAct/BioGRID) [PMID 20467437]; CDK13 (BioGRID) [PMID 22939629]; CFTR (IntAct) [PMID 36012204]; CLEC16A (BioGRID) [PMID 36538041]; DCAF6 (BioGRID) [PMID 36688959]; DDRGK1 (BioGRID) [PMID 32807901]; DOT1L (BioGRID) [PMID 35850772]; EGFR (BioGRID) [PMID 24797263]; ESR1 (IntAct/BioGRID) [PMID 31527615]; ESR2 (BioGRID) [PMID 29509190]; EXOSC1 (IntAct/BioGRID) [PMID 26496610]; FKBP5 (BioGRID) [PMID 35271311]; FOXA1 (BioGRID) [PMID 27926873]; HNRNPA1 (BioGRID) [PMID 25324306]; HNRNPLL (IntAct/BioGRID) [PMID 28514442, 33961781]; JUN (IntAct) [PMID 25609649].
NSUN5 interacts with LMNB2 (BioGRID) [PMID 33961781]; MYC (BioGRID) [PMID 29467282, 36424410]; MYCN (BioGRID) [PMID 35013218]; NCAPH (BioGRID) [PMID 35271311]; NSUN5P1 (BioGRID) [PMID 33961781]; OGT (BioGRID) [PMID 32994395]; PIPSL (BioGRID) [PMID 33961781]; PLEKHA4 (BioGRID) [PMID 31091453]; POLR1C (BioGRID) [PMID 26344197]; POU5F1 (BioGRID) [PMID 26687479]; PPP6R3 (BioGRID) [PMID 26344197]; PRKN (BioGRID) [PMID 35256949]; PRMT1 (BioGRID) [PMID 26344197]; PSME1 (BioGRID) [PMID 33961781]; PSME3 (BioGRID) [PMID 33961781]; PTPN11 (IntAct/BioGRID) [PMID 27229929]; PTPN2 (BioGRID) [PMID 27432908]; RRP1B (IntAct) [PMID 20926688]; SCD (BioGRID) [PMID 26344197]; SNW1 (IntAct/BioGRID) [PMID 20467437]; STK3 (BioGRID) [PMID 26344197]; TAX1BP1 (BioGRID) [PMID 33545068]; TRIM28 (BioGRID) [PMID 29955894]; TSPAN8 (BioGRID) [PMID 33961781]; VHL (BioGRID) [PMID 35205757].
NSUN5 interacts with WDR3 (BioGRID) [PMID 26344197]; ZNF653 (BioGRID) [PMID 33961781]; ZNRD2 (BioGRID) [PMID 33961781]; ZRANB1 (BioGRID) [PMID 35944360].